Disease: Middle East respiratory syndrome
Species: Saccharomyces cerevisiae S288C
Database: Alliance of Genome Resources disease annotations
Description: A Coronavirus infectious disease that is characterized by severe respiratory illness, including fever, cough, and shortness of breath and that has material basis in Middle East respiratory syndrome-related coronavirus (MERS-CoV, Betacoronavirus cameli).
Identifier: DOID:0080642
Synonyms: MERS; MERS (Middle East respiratory syndrome)
Parent terms: is a Coronavirus infectious disease
Evidence codes: IEA electronic annotation

Associated genes (1):
- DAP2 (dipeptidyl aminopeptidase): implicated via orthology, IEA based on DPP4 (Hsa), Dpp4 (Mmu); IEA based on DPP4 (Hsa)
